# ARL4C

Organism: Homo sapiens
Source: miEAA, miRTarBase mature

microRNAs (70):
- hsa-miR-103a-3p
- hsa-miR-1180-5p
- hsa-miR-1295a
- hsa-miR-1321
- hsa-miR-192-5p
- hsa-miR-215-5p
- hsa-miR-26a-5p
- hsa-miR-26b-5p
- hsa-miR-27a-3p
- hsa-miR-296-5p
- hsa-miR-328-5p
- hsa-miR-329-3p
- hsa-miR-335-3p
- hsa-miR-338-3p
- hsa-miR-362-3p
- hsa-miR-4310
- hsa-miR-4447
- hsa-miR-4472
- hsa-miR-4494
- hsa-miR-4530
- hsa-miR-4539
- hsa-miR-454-5p
- hsa-miR-4651
- hsa-miR-4736
- hsa-miR-4739
- hsa-miR-4756-5p
- hsa-miR-4766-5p
- hsa-miR-4797-5p
- hsa-miR-486-3p
- hsa-miR-497-3p
- hsa-miR-499b-5p
- hsa-miR-5092
- hsa-miR-548as-3p
- hsa-miR-548az-5p
- hsa-miR-548n
- hsa-miR-548t-5p
- hsa-miR-551b-5p
- hsa-miR-5586-5p
- hsa-miR-561-3p
- hsa-miR-5680
- hsa-miR-608
- hsa-miR-654-3p
- hsa-miR-660-5p
- hsa-miR-6715a-3p
- hsa-miR-6721-5p
- hsa-miR-6724-5p
- hsa-miR-6751-5p
- hsa-miR-6752-5p
- hsa-miR-6756-5p
- hsa-miR-6766-5p
- hsa-miR-6773-5p
- hsa-miR-6776-3p
- hsa-miR-6782-3p
- hsa-miR-6795-5p
- hsa-miR-6799-5p
- hsa-miR-6803-5p
- hsa-miR-6835-5p
- hsa-miR-6842-5p
- hsa-miR-6873-5p
- hsa-miR-6879-3p
- hsa-miR-6883-3p
- hsa-miR-6885-5p
- hsa-miR-6887-5p
- hsa-miR-7109-5p
- hsa-miR-7110-5p
- hsa-miR-7114-3p
- hsa-miR-7157-5p
- hsa-miR-8485
- hsa-miR-92a-2-5p
- hsa-miR-96-3p
